Deep crypt secretory cell, Undefined
Mus musculus, CellMarker 2.0

Papers: CellTag Indexing: genetic barcode-based sample multiplexing for single-cell genomics. Genome biology 2019 (PMID 31072405)
Tissue: Undefined
Condition: normal

Marker genes (1):
- Reg4 (regenerating islet-derived family, member 4): experiment (PMID 31072405)
